hematopoietic stem cell differentiation (GO:0060218)
Rattus norvegicus, miEAA, GO Annotations indirect mature

microRNAs (10):
- rno-miR-30a-5p
- rno-miR-16-5p
- rno-miR-30b-5p
- rno-miR-129-5p
- rno-miR-34a-5p
- rno-miR-181a-5p
- rno-miR-1-3p
- rno-miR-133a-5p
- rno-miR-15b-5p
- rno-miR-30c-5p
